GO term: collagen type VI trimer
Species: Xenopus tropicalis
Database: Gene Ontology annotations
Description: A collagen heterotrimer containing type VI alpha chains in alpha1(VI)alpha2(VI)alpha3(VI) trimers; type VI collagen triple helices associate to form beaded fibrils.
Identifier: GO:0005589
Parent terms: is a von-Willerbrand-factor-A-domain-rich collagen trimer; is a extracellular protein-containing complex; part of collagen beaded filament
Aspect: cellular component
Evidence codes: IEA electronic annotation

Genes annotated directly (2):
- col6a5 (collagen type VI alpha 5 chain): part of, IEA
- col6a6 (collagen, type VI, alpha 6): part of, IEA
